GO term: sperm plasma membrane
Species: Homo sapiens
Database: Gene Ontology annotations
Description: A plasma membrane that is part of a sperm cell.
Identifier: GO:0097524
Parent terms: is a plasma membrane
Child terms with annotated genes: sperm head plasma membrane (6)
Aspect: cellular component
Evidence codes: IBA biological aspect of ancestor; IDA direct assay; IEA electronic annotation; ISS sequence or structural similarity; TAS traceable author statement

Genes annotated directly (7):
- TMEM217 (transmembrane protein 217): is active in, ISS
- ABHD2 (abhydrolase domain containing 2, acylglycerol lipase): is active in, IBA | located in, IDA PMID:26989199
- LYZL6 (lysozyme like 6): located in, IDA PMID:28182716
- HSP90AA1 (heat shock protein 90 alpha family class A member 1): located in, IEA
- TMEM95 (transmembrane protein 95): located in, IEA
- EPPIN (epididymal peptidase inhibitor): located in, TAS
- CCR6 (C-C motif chemokine receptor 6): located in, IDA PMID:23765988; IEA

Further genes annotated to more specific terms (6):
ADAM20 ADAM21 ADAM30 OPN4 ADAM29 RHO
